# spindle

Organism: Drosophila melanogaster
Source: FlyBase phenotype annotations (phenotypic class, or the anatomical structure affected)

Genes whose perturbation gives this phenotype (127):
- jub (Ajuba LIM protein): jub<E1> (somatic clone) PMID:21402878
- Arl1 (ADP ribosylation factor-like 1): Arl1<1> PMID:16882688
- fs(2)A14 (female sterile (2) A14): fs(2)A14<7-1190> (maternal effect) PMID:4363796
- Cdk1 (Cyclin-dependent kinase 1): Cdk1<A171T> PMID:8562426
- ens (ensconsin): ens<HP36480> PMID:24687279
- Wee1 (Wee1 kinase): Wee1<ES1> (embryonic cycle 13, maternal effect) PMID:16139207; Wee1<ES1> (embryonic cycle 12, maternal effect) PMID:16139207; Wee1<ES1> (embryonic cycle 12, maternal effect) PMID:15589158
- Grip75 (Grip75): Grip75<175> PMID:16476773; Grip75<unspecified> (cleavage stage, maternal effect) PMID:12431375
- pav (pavarotti): pav<B200> (embryonic cycle 16) PMID:9585508; pav<M187> (embryonic cycle 16) PMID:9585508
- loco (locomotion defects): loco<P283> PMID:15937221
- endos (endosulfine): endos<00003> PMID:18927152; endos<00003> (embryonic stage, maternal effect) PMID:18927152
- Galphai (G protein alpha subunit i): Gαi<P8> PMID:16228010; Gαi<P8> PMID:12925708
- SAK (Sak kinase): SAK<c06612> PMID:16326102; SAK<c06612> PMID:18196975
- stg (string): stg<3> PMID:2702688; stg<5> PMID:2702688
- qua (quail): qua<8-1306> PMID:4363796; qua<8-1062> PMID:4363796; qua<6-396> PMID:4363796; 3 more
- dsh (dishevelled): dsh<1> (P-stage) PMID:21074723
- Incenp (Inner centromere protein): Incenp<EP2340> PMID:16507586
- fsco (four score): fsco<Z1376> (male) PMID:15004238
- Gbeta13F (G protein beta subunit 13F): Gβ13F<unspecified> PMID:12925708
- swa (swallow): swa<unspecified> PMID:12070614
- JIL-1 (JIL-1 kinase): JIL-1<EP3657> PMID:11371341; JIL-1<z2> (third instar larval stage) PMID:19632217
- DCTN1-p150 (Dynactin 1, p150 subunit): DCTN1-p150<Δ22> PMID:16107559
- cia (ciambella): cia<Z4674> (male) PMID:15004238
- BubR1 (Bub1-related kinase): BubR1<Rev1> PMID:16162651; BubR1<A1204K.GFP(S65T)> PMID:19951912
- Klp3A (Kinesin-like protein at 3A): Klp3A<63e4> (male) PMID:9450933
- Mer (Merlin): Mer<3> PMID:18186933
- SRPK (SR Protein Kinase): SRPK<PL63> PMID:1905300
- Lis-1 (Lissencephaly-1): Lis-1<k11702> PMID:22764052; Lis-1<G10.14> (germline clone) PMID:21041636; Lis-1<D> (germline clone) PMID:21041636
- Fs(2)Ket (Female sterile (2) Ketel): Fs(2)Ket<2> (maternal effect) PMID:11102383; Fs(2)Ket<4> (maternal effect) PMID:11102383; Fs(2)Ket<3> (maternal effect) PMID:11102383; 1 more
- arm (armadillo): arm<3> (cleavage stage, maternal effect) PMID:14676307
- cfo (centrosome fall off): cfo<1> PMID:11084336
- betaTub85D (beta-Tubulin at 85D): βTub85D<D> (male) PMID:6773669; βTub85D<D> PMID:6429152
- MCPH1 (Microcephalin): MCPH1<Z1861> (maternal effect) PMID:17895362
- Myb (Myb oncogene-like): Myb<MH107> PMID:18316477; Myb<MH107> PMID:12032301
- mr (morula): mr<1> (embryonic stage) PMID:9342047; mr<5> (germline clone) PMID:9342047; mr<2> (embryonic stage) PMID:9342047
- Cks30A (Cyclin-dependent kinase subunit 30A): Cks30A<KO> PMID:16033797; Cks30A<RA74> PMID:16170306
- brun (brunelleschi): brun<Z3358> (male) PMID:15004238
- Arl2 (ADP ribosylation factor-like 2): Arl2<Δ156> (somatic clone, third instar larval stage) PMID:26953351; Arl2<Δ309> (somatic clone, third instar larval stage) PMID:26953351; Arl2<GS17851> (third instar larval stage) PMID:26953351
- wisp (wispy): wisp<14-1299> PMID:10747060; wisp<12-3147> PMID:10747060; wisp<11-600> PMID:10747060; 2 more
- mud (mushroom body defect): mud<f01205> (P-stage) PMID:21074723; mud<4> (P-stage) PMID:21074723; mud<f01205> (P-stage) PMID:26886796
- ball (ballchen): ball<trip> PMID:16301329; ball<E60> PMID:16301329
- Apc2 (Adenomatous polyposis coli 2): Apc2<ΔS> (embryonic stage 4, germline clone) PMID:11584277
- Orc5 (Origin recognition complex subunit 5): Orc5<1> PMID:11290306
- ifc (infertile crescent): ifc<59I> PMID:9819060
- zip (zipper): zip<z2097> (male) PMID:15004238
- Orc2 (Origin recognition complex subunit 2): Orc2<1> PMID:11290306
- nudE (nudE): nudE<39A> PMID:19417004
- qrt (quartet): qrt<26> (maternal effect, heat sensitive) PMID:2193767
- Zw10 (Zeste-white 10): Zw10<5> PMID:22685323
- fws (four way stop): fws<Z0161> (male) PMID:15004238
- pins (partner of inscuteable): pins<P62> (P-stage) PMID:21074723; pins<P62> PMID:21855794; pins<P62> PMID:14981094; 4 more
- ncd (non-claret disjunctional): ncd<nk11.GFP(S65T)> PMID:16190984; ncd<1> PMID:8707829; ncd<1> PMID:10637305; 6 more
- asun (asunder): asun<f02815> PMID:19357193
- ric8a (ric8a): ric8a<G0397> PMID:16228010; ric8a<1> (maternal effect) PMID:16228011; ric8a<P587> (germline clone) PMID:16228012
- HBS1 (HBS1): HBS1<1> (male, spermatogenesis) PMID:30824860
- dc (dosach): dc<fs7-167> (maternal effect) PMID:9004486; dc<P58> (maternal effect) PMID:9004486
- sun (stunted): sun<unspecified> (germline clone, maternal effect) PMID:15834145
- hts (hu li tai shao): hts<1> (germline clone) PMID:21041636
- KrT95D (Krueppel target at 95D): Pacs<Z1610> (male) PMID:15004238
- Tap42 (Two A-associated protein of 42kDa): Tap42<Δ305b> PMID:15802506
- Top2 (Topoisomerase 2): Top2<suo1> PMID:12654903
- Sumo (Small ubiquitin like modifier): Sumo<04493> (germline clone) PMID:19529778
- Grip84 (Gamma-tubulin ring protein 84): Grip84<R20> (third instar larval stage) PMID:16236791; Grip84<PG36> PMID:16236791
- aurA (aurora A): aurA<37> PMID:11967150; aurA<Ubi-p63E.GFP> PMID:21402878; aurA<8839> PMID:17182871; 2 more
- grp (grapes): grp<fsA4> (embryonic stage) PMID:12679037; grp<06034> PMID:17895362; grp<Z5170> PMID:17895362; 2 more
- cnn (centrosomin): cnn<mfs7> (embryonic stage, maternal effect) PMID:10357928; cnn<mfs8> (embryonic stage, maternal effect) PMID:10357928; cnn<HK21> (embryonic stage) PMID:19427213; 7 more
- Grip71 (Grip71): Grip71<GE30807> PMID:16476773
- tacc (transforming acidic coiled-coil protein): tacc<Ubi-p63E.PG> PMID:11433296; tacc<1> PMID:11433296; tacc<1> PMID:10637228; 1 more
- lds (lodestar): lds<unspecified> (embryonic stage)
- Exo84 (Exocyst 84): Exo84<Z4840> (male) PMID:15004238
- Invadolysin (invadolysin): Invadolysin<4Y7> PMID:15557119; Invadolysin<1> PMID:15557119
- larp (La related protein): larp<1>
- wupA (wings up A): wupA<23437> (embryonic stage) PMID:19567471
- toc (toucan): toc<P> PMID:11783007
- Sgt1 (suppressor-of-G2-allele-of-skp1): Sgt1<c01268> PMID:19131964; Sgt1<s2383> PMID:22248825
- mars (mars): mars<91> (conditional, embryonic stage 4) PMID:19174464; mars<1> PMID:18625841; mars<EP2477> PMID:19486529
- Ggamma1 (G protein gamma subunit 1): Gγ1<N159> PMID:14981094
- wac (wee Augmin): wac<Δ12> PMID:19289792
- pbl (pebble): pbl<2> PMID:12530961; pbl<Z4836> (male) PMID:15004238
- Cdc27 (Cell division cycle 27): Cdc27<S092309> PMID:12953067; Cdc27<L7123> PMID:12953067
- chec (che caos): chec<1>
- tws (twins): tws<S061805> PMID:12953067
- fs(2)A2 (female sterile (2) A2): fs(2)A2<6-797> (maternal effect) PMID:4363796; fs(2)A2<6-578> (maternal effect) PMID:4363796; fs(2)A2<7-1096> (maternal effect) PMID:4363796; 4 more
- PCNA (Proliferating cell nuclear antigen): PCNA<02448> PMID:11290306
- ben (bendless): ben<1> (non-rescuable maternal effect) PMID:19141674
- Dhc64C (Dynein heavy chain 64C): Dhc64C<6-6> (maternal effect) PMID:10444068; Dhc64C<6-8> (maternal effect) PMID:10444068; Dhc64C<6-12> PMID:9199367; 2 more
- asp (abnormal spindle): asp<1> PMID:2511071; asp<1> PMID:2112454; asp<1> PMID:3924413; 3 more
- Lkb1 (Lkb1 kinase): Lkb1<4A4-2> PMID:22248825; Lkb1<315> PMID:17507418; Lkb1<unspecified> PMID:17507418
- sub (subito): sub<22> PMID:11973304; sub<131> PMID:16055508; sub<202> PMID:11973304; 7 more
- dia (diaphanous): dia<Z5930> (male) PMID:15004238; dia<3> (male) PMID:9450933
- Klp61F (Kinesin-like protein at 61F): Klp61F<07012> (pre-blastoderm stage) PMID:19800237; Klp61F<07012> PMID:8227131; Klp61F<07012> PMID:15367580
- fz (frizzled): fz<25> PMID:11146627
- asl (asterless): asl<unspecified> PMID:11352927; asl<1> PMID:17935995
- mei-41 (meiotic 41): mei-41<D3> PMID:10655588
- alphaTub67C (alpha-Tubulin at 67C): αTub67C<kav-18c> PMID:15864652; αTub67C<kav-21g> PMID:15864652
- AMPKalpha (AMP-activated protein kinase alpha subunit): AMPKα<1> PMID:22248825
- fzy (fizzy): fzy<7> (embryonic stage) PMID:7730407; fzy<6> (embryonic stage) PMID:7730407
- Sec8 (Secretory 8): Sec8<Z1010> (male) PMID:15004238
- abs (abstrakt): abs<14B> (heat sensitive) PMID:10607561
- tefu (telomere fusion): tefu<atm-6> (germline clone, maternal effect) PMID:15296750
- Eb1 (Eb1): Eb1<B13> (embryonic stage 4, maternal effect) PMID:19279137
- dpa (disc proliferation abnormal): dpa<1> PMID:11290306
- Abl (Abl tyrosine kinase): Abl<4> (cleavage stage, maternal effect) PMID:14676307
- polo (polo): polo<S025604> PMID:17805297; polo<1> PMID:10954431
- lok (loki): lok<E51> (embryonic stage) PMID:12804777
- vib (vibrator): vib<Z3934> (male) PMID:15004238; vib<RM1> PMID:16431372; vib<Z3934> PMID:16431372
- sau (sauron): sau<Z2217> (male) PMID:15004238
- gammaTub37C (gamma-Tubulin at 37C): γTub37C<1> (embryonic stage) PMID:9973601; γTub37C<12> (embryonic stage) PMID:9973601; γTub37C<12> PMID:9155007; 3 more
- bol (boule): bol<1> (male) PMID:10559904
- vih (vihar): vih<1> (maternal effect) PMID:15458643; vih<2> (maternal effect) PMID:15458643
- Rab1 (Rab1): Rab1<Z4144> (male) PMID:15004238
- neb (nebbish): neb<k03903> (embryonic stage, maternal effect) PMID:9230081
- msps (mini spindles): msps<P18> (third instar larval stage) PMID:26953351; msps<MJ208> PMID:16301329
- msd1 (mitotic spindle density 1): msd1<ex51> PMID:19684111
- ff6 (ff6): ff6<ff6> PMID:11785288
- nopo (no poles): nopo<Z1447> (non-rescuable maternal effect) PMID:19141674
- pita (pita): pita<02121> PMID:16369566; pita<k14408> PMID:16369566; pita<08859> PMID:16369566
- borr (borealin-related): borr<E133> (somatic clone) PMID:16224046
- fs(3)A15 (female sterile (3) A15): fs(3)A15<7-745> PMID:4363796
- bond (james bond): bond<Z5274> (male) PMID:15004238; bond<Z0165> (male) PMID:15004238
- chb (chromosome bows): chb<7> PMID:15240569; chb<6> PMID:12538517; chb<v40> PMID:9480214; 1 more
- fs(2)A13 (female sterile (2) A13): fs(2)A13<1-245> (maternal effect) PMID:4363796
- chic (chickadee): chic<13E> (male) PMID:9450933; chic<R1> (male) PMID:9450933; chic<35A> (male) PMID:9450933
- Det (Deterin): Det<Z2775> (male) PMID:15004238
- twe (twine): twe<1> (embryonic stage) PMID:18927152; twe<1> PMID:18927152; twe<1> PMID:8562426; 1 more
- pAbp (poly(A) binding protein): pAbp<EP310> PMID:19631203
- ghi (ghiberti): ghi<Z0287> (male) PMID:15004238
- ms(3)Z2203: ms(3)Z2203<Z2203> PMID:18405358
